Organism: Homo sapiens
Source: Harmonizome dataset DGIdb Drug Targets 2026
Set type: drug
Association: protein-drug associations by data aggregation and curation
Measurement: association by data aggregation

Genes (55):
PRKCI, PRKCH, CAMK2A, PRKCZ, PRKCQ, CAMK1D, PRKCB, PRKG1, PRKCE, PRKCG, DYRK3, PRKCA, SGK2, FER, CAMK2D, PIM2, BRSK1, PRKD1, PRKCD, CAMK2B, CAMK2G, PKN2, MARK3, GRK5, PDPK1,
PIM3, STK3, LTK, MINK1, MST1R, SLK, PRKAA1, GSK3A, TAOK1, MAP4K5, RPS6KA3, PRKD3, MAP4K4, AKT2, RPS6KB1, LRRK2, PIM1, CDK5, GSK3B, AKT1, MAP2K1, CDK1, FLT4, JAK3, PDGFRB,
CDK2, PLK1, ERBB2, KDR, EGFR

Set: SOTRASTAURIN
Link: https://dgidb.org/results?searchType=drug&searchTerms=SOTRASTAURIN
